Gene class: Pituitary gland - T-cells (cell type enriched in tissue)
Species: Homo sapiens
Database: Human Protein Atlas

Genes (61):
PTPN7, ICOS, CD247, TBX21, GZMA, TRBC2, CD48, NKG7, ARHGAP9, CD7, CTSW, PTPN22, SH2D1A, P2RY10, SLAMF7, KLRK1, C16orf54, RASAL3, TBC1D10C, CXCR6, PRF1, GBP5, PARP15, CD3D, KLRB1,
IL2RG, CD244, SLFN12L, THEMIS, CXCR3, TRAV13-1, ICAM3, CD8A, ZAP70, TMC8, GPR174, CD3E, FCRL3, GRAP2, CD3G, FASLG, TRBC1, ITGAL, CD96, LCK, TIGIT, ITK, FGD3, FCRL6, SIRPG,
PYHIN1, SIT1, IKZF3, SLAMF6, CD2, LTB, UBASH3A, TRAF3IP3, CD6, CCL5, ZBP1
